Organism: Mus musculus
Source: Gene Ontology annotations
Aspect: molecular function
Evidence codes: IBA biological aspect of ancestor; IEA electronic annotation; ISO sequence orthology; ISS sequence or structural similarity

Genes annotated directly (3):
- Afg2a (AFG2 AAA ATPase homolog A): enables, ISS; ISO
- Nvl (nuclear VCP-like): enables, ISS; IBA; IEA; ISO
- Zfp622 (zinc finger protein 622): enables, ISS; IBA; IEA; ISO

Genes annotated directly: enables, ISS; IEA; ISO (5):
Afg2b Gtpbp4 Tma16 Cinp Zfp593

GO term: preribosome binding
Binding to a preribosome.
Identifier: GO:1990275
Parent terms: is a ribonucleoprotein complex binding
